Organism: Homo sapiens
Source: GenCC gene-disease validity submissions

Genes (1):
- CA5A (carbonic anhydrase 5A): moderate (autosomal recessive, Ambry Genetics); definitive (autosomal recessive, ClinGen) PMID:7574487 PMID:10409679; strong (autosomal recessive, Labcorp Genetics (formerly Invitae)) PMID:23589845 PMID:24530203; supportive (autosomal recessive, Orphanet) PMID:24530203; 1 more

Disease: hyperammonemic encephalopathy due to carbonic anhydrase VA deficiency
Identifier: MONDO:0014332
